# DNA replication initiation

Organism: Homo sapiens
Source: Harmonizome dataset Reactome Pathways 2024
Set type: pathway
Association: protein-pathway associations from curated pathways
Measurement: association by literature curation

The process in which DNA-dependent DNA replication is started; this involves the separation of a stretch of the DNA double helix, the recruitment of DNA polymerases and the initiation of polymerase action. (Gene Ontology, GO_0006270)

Genes (8):
POLA1, POLA2, POLE, POLE2, POLE3, POLE4, PRIM1, PRIM2

Link: https://reactome.org/PathwayBrowser/#/R-HSA-68952
